# negative regulation of blood pressure

Organism: Sus scrofa
Source: Gene Ontology annotations
Aspect: biological process
Evidence codes: IBA biological aspect of ancestor; IDA direct assay; IEA electronic annotation

Any process in which the force of blood traveling through the circulatory system is decreased.

Genes annotated directly (7):
- ADM (adrenomedullin): involved in, IDA PMID:34789875
- NPPA (natriuretic peptide A): involved in, IEA
- ADIPOQ (adiponectin, C1Q and collagen domain containing): involved in, IEA
- NOS3 (nitric oxide synthase 3): involved in, IBA
- RNLS (renalase, FAD dependent amine oxidase): involved in, IEA
- NOS2 (nitric oxide synthase 2): involved in, IBA
- NOS1 (nitric oxide synthase 1): involved in, IBA

Further genes annotated to more specific terms (5):
- ADRB1 (adrenoceptor beta 1)
- ADRB2 (adrenoceptor beta 2)
- ADRB3 (adrenoceptor beta 3)
- GPR37L1 (G protein-coupled receptor 37 like 1)
- NPPB (natriuretic peptide B)

Identifier: GO:0045776
Synonyms: down regulation of blood pressure; down-regulation of blood pressure; downregulation of blood pressure
Parent terms: is a regulation of blood pressure
Child terms with annotated genes: negative regulation of systemic arterial blood pressure (6)
